GO0060038 cardiac muscle cell proliferation
Homo sapiens, miEAA, miRWalk GO mature

microRNAs (20):
- hsa-miR-877-5p
- hsa-miR-26b-5p
- hsa-miR-324-5p
- hsa-miR-204-5p
- hsa-miR-423-3p
- hsa-miR-101-3p
- hsa-miR-375-3p
- hsa-miR-335-5p
- hsa-miR-484
- hsa-miR-197-3p
- hsa-miR-21-5p
- hsa-let-7b-5p
- hsa-miR-181a-5p
- hsa-miR-141-3p
- hsa-miR-92a-3p
- hsa-miR-940
- hsa-miR-1236-3p
- hsa-miR-193b-3p
- hsa-miR-346
- hsa-miR-378a-3p
